citrate transport
Mus musculus, Gene Ontology annotations

The directed movement of citrate, 2-hydroxy-1,2,3-propanetricarboxylate, into, out of or within a cell, or between cells, by means of some agent such as a transporter or pore.

Identifier: GO:0015746
Parent terms: is a tricarboxylic acid transport
Child terms with annotated genes: mitochondrial citrate transmembrane transport (1); citric acid secretion (1)
Aspect: biological process
Evidence codes: IBA biological aspect of ancestor; IDA direct assay; IEA electronic annotation; IMP mutant phenotype; ISO sequence orthology

Genes annotated directly (5):
- Slc13a2 (solute carrier family 13 (sodium-dependent dicarboxylate transporter), member 2): involved in, IEA
- Sfxn5 (sideroflexin 5): involved in, IBA; ISO; IEA
- Slc35g1 (solute carrier family 35, member G1): involved in, IEA
- Slc13a5 (solute carrier family 13 (sodium-dependent citrate transporter), member 5): acts upstream of or within, IDA PMID:14656221 | involved in, IDA PMID:26324167; IMP PMID:32682952; IBA; ISO; 1 more
- Slc13a3 (solute carrier family 13 (sodium-dependent dicarboxylate transporter), member 3): involved in, IBA; ISO

Further genes annotated to more specific terms (2):
- Umod (uromodulin)
- Slc25a1 (solute carrier family 25 (mitochondrial carrier, citrate transporter), member 1)
